E2F4 (E2F transcription factor 4)
Homo sapiens, ChEA3 tissue library, liver

Content: genes co-expressed with the factor in samples of this tissue

Co-expressed genes (300):
TDH, RP3-465N24.5, RP11-55J15.2, CHFR, PRIM2, STRIP1, VPS11, ULK4P2, PAX9, CENPN, CSPG4P11, GAPDHS, RBBP4P2, RP11-119J18.1, AC004381.8, CASP8AP2, RP11-23J9.7, RP11-23J9.6, BMS1P4, AC092798.2, PTCHD3P1, PCBP2, RP11-100G15.12, LA16C-306E5.2, SLC30A5,
PCBP2P1, CTD-2666L21.1, RIOX1, RP11-27I1.4, NOL12, ZNF705EP, MIPEPP3, AC018804.6, RPL23AP51, AC010642.2, XX-FW81066F1.2, AC010547.9, CTC-250P20.2, WASHC2FP, HCG22, ZNRF2P2, UBE2L2, FAM25A, AC007228.8, BMS1P21, RP11-403I13.9, IDI2, DFFBP1, PARG, RP11-407P15.1,
BMS1, CTD-2547E10.6, RP13-228J13.10, H3P4, AC213203.1, RP11-382B18.5, RP11-157L3.6, SUGT1P1, HSFY2, CTD-2313N18.7, ST3GAL1P1, AC092835.2, GLUD1P3, SPINK7, RP11-84A14.6, IFITM4P, RP11-303G3.6, SCGB1A1, RP11-15B24.3, RP11-343C2.7, RP11-403I13.4, BP-2171C21.2, CTD-2285G11.1, SMURF2P1, AC005779.2,
RP5-937E21.8, RP11-330M2.4, PKD1L3, CLCA4, HMGN2P38, RP11-478C6.2, ST13P5, AC007389.1, RPL13AP7, GPR79P, RP11-342A23.1, CCDC179, RPL13P6, GLUD1P6, PPP1R2P2, RP11-741G21.1, AC018735.1, RP11-141C7.5, NUS1P2, RP11-343C2.9, AL365273.1, OR6M3P, TEX12, MRPL35P3, RP11-508N22.9,
LMAN1L, RP11-25H11.1, PSPC1P1, RP11-212P7.1, RPS21P4, RPL23AP11, RPL13AP25, MED28P7, PGBD4P3, RP11-369J21.13, MUC22, RP4-614O4.11, CALML3, RP11-1221G12.2, PFN1P3, SIGLEC22P, RP11-236F9.2, OR6U2P, RP11-605P22.1, API5P2, DEFB109D, RP11-475I24.9, RP3-454G6.2, HNRNPA1P7, TSSK1B,
ENPP7P4, RP11-346J10.2, PSMB3P2, RP13-210D15.4, C3orf80, RP11-1281K21.2, SLC6A21P, FBP2, CLCP1, TRGV1, AC144568.4, PARGP1, CTC-312O10.2, FAM238A, RPL23AP34, HMGN2P35, ADRB3, RP11-723O4.3, MBLAC1, ZNF705A, RPL13AP6, CLDN34, RP5-1065J22.4, LRRC77P, CHRNB2,
RPSAP41, OR5BK1P, OFD1P6Y, RP11-697N18.3, TRIM26BP, RP11-77K12.5, FAM25BP, RP11-69H7.2, AC243587.1, HMGN2P5, RRN3P2, AC130709.1, HMGN2P27, ABHD16A, RP11-145E5.5, RP4-777O23.3, PDZK1P1, YTHDF3, FADS2B, ZNF518A, ANTXRLP1, HNRNPA1P62, RP11-307N16.6, ANKRD7, RP11-322E11.6,
GCSHP3, HNRNPCP2, BMS1P7, CH17-478G19.2, WASHC2EP, RPL23AP53, RP11-274B21.13, RP11-128B16.5, ADAD2, ESRRAP2, DEFB109B, RP11-73B2.6, RP11-123K3.4, FAM238B, RP11-10G12.2, FGF10, SCAMP1, RP11-885B4.2, FAM91A3P, PFN1P6, PDE4DIPP4, AP002884.2, PIK3R6, RP11-727A23.1, RP11-505K9.4,
RP11-6B6.3, FAM91A1, IMPA1P1, OR5AK2, ENPP7P1, C5orf67, DUXAP8, C1QTNF9B, H3-7, AC023908.1, NCOR1P1, OR2A1, GHRL, CPSF1P1, CFAP99, RP11-574E24.3, RSU1P3, RP11-206L10.8, RP11-98L12.2, CSNK2A3, HMGN2P28, ULK4P1, HMGB3P20, CCL27, CTD-2207L17.1,
BMS1P3, PFN1P4, AC025263.3, RP11-58C22.1, RP11-143H17.1, AC073135.8, CICP6, ASB15, ATE1OSP, PPP1R2, ZP3RP, CCPG1, OR10J7P, RPL23AP52, IGKJ2, MT1CP, UBXN8, RPS4XP16, AC000095.12, GNRHR, MATN1, RP11-74C1.2, RP11-104G3.2, FXYD6-FXYD2, COX7BP2,
RP11-96L14.7, BEND3P1, RP11-453E17.3, RP11-214K3.25, RP11-795F19.5, ANKRD20A17P, NUP210P3, CTB-20D2.1, GS1-259H13.13, GJA9, RPS10P16, POLDIP2, KRT4, RP11-119D9.4, RNF2P1, CTC-490E21.12, OVCA2, FKBP4, CHMP4A, SPNS1, OR2C3, CRNN, CEP164P1, RP11-403P17.5, ZNF512,
OR5BT1P, RP11-402G3.3, LINC00674, SPTLC1P1, RAB40AL, HCG27, RP11-392E22.5, RP11-553K23.2, PTMAP4, RP11-295P9.13, MT1DP, RP11-576N17.3, RP1-37E16.12, HAPSTR1, FDPSP7, RP11-643G16.4, MRPS31P4, OR5AK1P, CTD-2116N17.1, ERICH6, SAA2-SAA4, RPS10P28, RP11-727A23.8, RPL23AP18, RP11-690I21.3
